Gene list: trace-amine receptor activity
Species: Homo sapiens
Database: Harmonizome dataset GO Molecular Function Annotations 2023
Description: Combining with a trace amine to initiate a change in cell activity. Trace amines are biogenic amines that are synthesized from aromatic amino acids and are substrates for monoamine oxidase, and are therefore detectable only at trace levels in mammals. (Gene Ontology, GO_0001594)
Link: http://amigo.geneontology.org/amigo/term/GO:0001594
Set type: molecular function
Association: gene-molecular function associations from curated gene annotations
Measurement: association by literature curation

Genes (7):
TAAR1, TAAR2, TAAR3P, TAAR5, TAAR6, TAAR8, TAAR9
